PMC6961210-mmc4.xlsx-Stomach UP-Ensembl Gene ID
Homo sapiens, Enrichr library Rummagene signatures

Study: PMC6961210
Set type: gene sets mined from supplementary tables of open-access papers
Resource: https://rummagene.com/

Labelled up (708):
ABAT, ABCA2, ABCG1, ABI2, ABR, ADAM23, ADAP1, ADCY2, ADD1, ADGRB1, ADGRB2, ADGRB3, ADGRL1, ADGRL3, AFF3, AGAP1, AGAP2, AGPAT4, AKAP7, AKT3, ALDOC, AMIGO1, AMN1, AMPH, ANK2,
ANK3, ANKDD1A, ANKRD24, AP3B2, APBA1, APBA2, APBB1, APBB3, APC, APLP1, AQP4, ARAP3, ARFGEF3, ARGLU1, ARHGAP20, ARHGAP32, ARHGAP33, ARHGAP44, ARHGDIG, ARHGEF25, ARHGEF4, ARHGEF9, ARMCX5-GPRASP2, ARNT2, ASIC3,
ASPA, ASPHD1, ASPNAT, ASTN2, ATL1, ATP1A2, ATP1A3, ATP1B2, ATP6V0A1, ATP6V1G2, ATP9A, B3GAT1, B3GAT2, B4GALNT1, BAALC, BAIAP3, BBS5, BCAS1, BCL2L2, BEND5, BEX1, BEX2, BMERB1, BRSK2, C2CD2L,
C2CD4C, CA11, CACNA1A, CACNA1H, CACNA2D3, CADM2, CADM3, CADM4, CALM1, CALM3, CALY, CAMK1D, CAMK2B, CAMK2N1, CAMKK1, CAMKK2, CAMTA1, CAMTA2, CARNS1, CBX7, CCDC149, CCDC184, CCDC92, CCK, CD200,
CD99L2, CDIP1, CDK14, CDK19, CDK20, CDK5R1, CDS2, CEACAM19, CELF3, CELSR2, CEND1, CEP126, CERCAM, CES4A, CFAP126, CFAP91, CHAD, CHL1, CHN1, CHRD, CHRM3, CHST1, CIT, CLASP2, CLCN4,
CLDN5, CLDND1, CLIP3, CLSTN1, CLSTN2, CLSTN3, CMIP, CNIH2, CNKSR2, CNP, CNR1, CNTFR, CNTN1, CNTN3, CNTNAP1, COLGALT2, CORO2B, CPE, CPLX1, CPLX2, CPT1C, CRACDL, CRELD1, CRISPLD2, CRMP1,
CROCC, CRTAC1, CRTC1, CRY2, CTSF, CTTNBP2, CUX2, CYRIA, DAAM2, DAB2IP, DACT3, DBNDD2, DCHS1, DCLK1, DDX19B, DENND2A, DENND6B, DIPK1C, DISP2, DIXDC1, DLG4, DNAAF9, DNAJC6, DNER, DNM1,
DNM3, DOC2B, DOCK3, DOCK4, DPP6, DPYSL2, DPYSL4, DRC12, DTNA, DTX3, DTX4, DUSP8, DYNC1I1, EBF4, EFNB3, ELMOD3, ENC1, ENHO, ENO2, EPB41L3, EPHA3, EPHA4, EPHB6, EPN2, ERMN,
ETV1, EVI5L, FA2H, FAIM2, FAM107A, FAM124A, FAM131A, FAM13C, FAM156A, FAM156B, FAM168A, FAM171B, FAM181B, FAM219A, FAM221A, FAM228B, FAM234B, FAM47E, FAM47E-STBD1, FAT3, FAXC, FBXL16, FBXO2, FBXO44, FBXW4,
FEZ1, FLRT1, FNDC4, FOXO4, FRMD5, FRRS1L, FRS3, FSD1L, FTO, FUT9, FXYD6, FXYD6P3, FXYD7, GABARAPL1, GABARAPL3, GABBR1, GABRA5, GABRB3, GALNT16, GALNT17, GAP43, GAREM2, GAS7, GDI1, GGT7,
GIT1, GJC2, GLRB, GNAL, GNAO1, GNAZ, GNB5, GNG3, GNG7, GOLGA7B, GPM6B, GPR162, GPR173, GPRASP1, GPRASP2, GPRC5B, GRIA2, GRIA4, GRID1, GRIK5, GTF2IRD2, GTF2IRD2B, GUCY1B1, HLF, HS3ST4,
HSPA12A, HSPA2, ICA1L, IDS, IGSF21, IKZF4, INA, INSRR, IQSEC2, ITPKA, JAKMIP2, JAM2, JPH4, KALRN, KBTBD11, KCNAB1, KCNB1, KCND3, KCNH8, KCNMB4, KCTD17, KCTD8, KIAA0513, KIAA0930, KIAA1755,
KIF1A, KIF1B, KIF21A, KIF21B, KIF3C, KIF5A, KIF5C, KIFAP3, KLC1, KLC2, LANCL1, LDB2, LDLRAD4, LGI1, LGI3, LGI4, LHPP, LINGO1, LMAN1L, LMO3, LMO4, LMTK1, LMTK3, LNX1, LONRF2,
LRRC4, LRRC4B, LRRN2, LSAMP, LY6H, LYRM9, LZTS3, MAGEE1, MAGI2, MAN1C1, MAP1A, MAP1LC3A, MAP2, MAP2K4, MAP3K10, MAP6, MAP6D1, MAP7D2, MAPK10, MAPK11, MAPK8IP1, MAPK8IP2, MAPK8IP3, MAPK9, MAPRE3,
MAPT, MARK1, MBP, MCF2L, MDGA1, MEGF8, MEIS2, MEIS3, MEIS3P1, MEIS3P2, MGAT3, MICU3, MLLT11, MOAP1, MOK, MORN4, MRTFB, MSANTD2, MSI1, MT3, MTURN, MVB12B, MYO5A, MYRF, NACAD,
NAP1L2, NAP1L3, NAP1L5, NAPB, NAPEPLD, NBEA, NCALD, NCAM1, NCDN, NCS1, NDRG2, NDRG3, NECAB1, NECAP1, NEFM, NEGR1, NEK3, NEURL1, NEXMIF, NFASC, NGB, NGEF, NIM1K, NINL, NIPA1,
NIPAL3, NISCH, NKX6-2, NLGN2, NLGN3, NLK, NMNAT2, NOL4L, NOS1AP, NOVA1, NOVA2, NPR2, NPTXR, NR2F1, NRBP2, NRCAM, NRGN, NRN1, NRSN2, NRXN2, NRXN3, NSF, NSG2, NSMF, NTRK2,
NUAK1, NXPH3, NYAP1, OLFM1, OLFM2, OXR1, P4HTM, PACS2, PACSIN1, PAFAH1B1, PAK3, PALM, PAQR6, PAQR8, PCBP4, PCDH17, PCDH9, PCDHB4, PCDHGA9, PCNX2, PCP4, PDE1B, PDE4A, PDZD4, PGAP4,
PGBD5, PGM2L1, PHLDB1, PHLPP1, PHYHIP, PI4KA, PIANP, PIP5K1C, PITPNM2, PITPNM3, PKNOX2, PKP4, PLCB1, PLCD1, PLCH2, PLEKHA6, PLEKHB1, PLEKHH1, PLLP, PLP1, PLXNB3, PNCK, PNMA1, PNMA2, PNMA3,
PNMA8A, PNMA8B, POU6F1, PPFIA3, PPFIA4, PPM1H, PPM1L, PPP1R1B, PPP1R3F, PPP2R5B, PRICKLE2, PRKACB, PRKAR1B, PRKCE, PRKCZ, PRKN, PRPF40B, PRR36, PRRT1, PRRT2, PSD, PSD3, PTN, PTPRA, PTPRD,
PTPRN2, PTPRZ1, PVRIG, QDPR, QTMAN, RAB11FIP4, RAB3A, RAB6B, RABL2A, RABL2B, RALGPS1, RANBP3L, RAPGEF4, RAPGEF5, RASD2, RASGRF2, RBFOX3, REEP2, RELL2, REPS2, RERGL, RFTN2, RGS11, RGS12, RHBDL1,
RHBDL3, RIC3, RIMBP2, RIMS3, RIMS4, RNF112, RNF141, RNF157, ROBO3, ROGDI, RTN1, RTN3, RTN4R, RUFY3, RUSC2, S100B, SAMD12, SAMD14, SATB2, SCAMP5, SCG3, SCN4B, SCRG1, SCRN1, SCUBE2,
SDC3, SEC14L5, SEMA6B, SEPTIN4, SEPTIN5, SEPTIN7, SEPTIN8, SERINC1, SERPINI1, SEZ6L2, SFXN5, SGIP1, SGSM1, SGTB, SH3GL2, SHANK3, SHC2, SHTN1, SIGLEC10, SIGLEC11, SIGLEC16, SIRPA, SIRT3, SLAIN1, SLC17A7,
SLC1A2, SLC1A3, SLC22A17, SLC24A3, SLC25A18, SLC25A22, SLC25A27, SLC27A1, SLC2A13, SLC35F1, SLC41A3, SLC45A1, SLC60A1, SLC8A2, SLC9A6, SLITRK5, SMIM10, SMIM10L2A, SMIM10L2B, SNAP25, SNPH, SNRPN, SNURF, SOBP, SORCS2,
SOX10, SOX18, SOX8, SPARCL1, SPOCK2, SPTBN2, SPTBN4, SRGAP3, SRRM3, SS18L1, ST3GAL5, ST6GALNAC5, STARD13, STK32A, STMN2, STMN3, STOX2, STUM, STX1A, STX1B, STXBP1, SULT4A1, SUSD4, SV2A, SYBU,
SYN1, SYN2, SYNDIG1, SYNGAP1, SYNGR1, SYNGR3, SYNJ1, SYP, SYT1, SYT11, SYT13, SYT7, TAFA5, TAGLN3, TAPT1, TBC1D9, TCAF1, TCEAL5, TECPR1, THRA, TMEM130, TMEM132C, TMEM144, TMEM145, TMEM150C,
TMEM151A, TMEM240, TMEM35A, TMEM59L, TMEM8B, TMOD2, TNFRSF25, TNRC6C, TPPP, TRIB2, TRIM23, TRIM3, TSHZ3, TSPAN7, TSPOAP1, TSPYL2, TSPYL4, TTC7B, TTLL7, TTYH1, TTYH2, TUB, TUBB4A, TUBE1, TULP4,
UBAP1L, UBE2QL1, UNC119, UNC5A, UPF3A, USP46, VAMP2, VAT1L, VXN, WASF3, WDR17, WSCD2, YWHAG, YWHAH, ZBTB18, ZC2HC1A, ZC3H12B, ZDHHC1, ZDHHC11, ZDHHC11B, ZFP14, ZFP2, ZFYVE28, ZMAT1, ZNF25,
ZNF334, ZNF423, ZNF471, ZNF667, ZNF846, ZNF853, ZSCAN18, ZSCAN30
